Gene set: Retina (part 2 of 4)
Species: Homo sapiens
Database: Enrichr library Jensen TISSUES
Set type: genes or proteins expressed in a tissue or cell type
Resource: http://tissues.jensenlab.org/

Genes, continued:
EDEM3, EDF1, EDIL3, EDN3, EDNRB, EDRF1, EEA1, EED, EEF1A1, EEF1A2, EEF1AKMT1, EEF1B2, EEF1D, EEF1E1, EEF2, EEF2KMT, EEFSEC, EEIG1, EFCAB13, EFCAB14, EFCAB8, EFEMP1, EFEMP2, EFHD1, EFHD2,
EFL1, EFNA1, EFNA4, EFNA4-EFNA3, EFNB1, EFNB2, EFNB3, EFR3A, EFR3B, EFS, EFTUD2, EGF, EGFL6, EGFL7, EGFL8, EGFLAM, EGFR, EGLN1, EGLN3, EGR1, EGR4, EHBP1, EHD1, EHD2, EHD3,
EHD4, EHHADH, EHMT1, EHMT2, EI24, EIF1, EIF1AD, EIF1AX, EIF1AY, EIF1B, EIF2A, EIF2AK1, EIF2AK2, EIF2AK3, EIF2AK4, EIF2B1, EIF2B2, EIF2B3, EIF2B4, EIF2B5, EIF2D, EIF2S1, EIF2S2, EIF2S3, EIF2S3B,
EIF3A, EIF3B, EIF3C, EIF3CL, EIF3D, EIF3E, EIF3F, EIF3G, EIF3H, EIF3I, EIF3J, EIF3K, EIF3L, EIF3M, EIF4A1, EIF4A2, EIF4A3, EIF4B, EIF4E, EIF4E1B, EIF4E2, EIF4E3, EIF4EBP1, EIF4EBP2, EIF4EBP3,
EIF4ENIF1, EIF4G1, EIF4G2, EIF4G3, EIF4H, EIF5, EIF5A, EIF5A2, EIF5B, EIF6, EIPR1, ELAC2, ELANE, ELAPOR2, ELAVL1, ELAVL2, ELAVL3, ELAVL4, ELF2, ELFN2, ELL, ELMO1, ELMO2, ELMOD1, ELMOD2,
ELN, ELOA, ELOB, ELOC, ELOF1, ELOVL1, ELOVL2, ELOVL4, ELOVL5, ELOVL7, ELP1, ELP2, ELP3, ELP4, ELP5, ELP6, EMC1, EMC10, EMC2, EMC3, EMC4, EMC6, EMC7, EMC8, EMD,
EMILIN1, EMILIN2, EML1, EML2, EML3, EML4, EML5, EML6, EMP1, EMP3, EMSY, EMX2, ENAH, ENC1, ENDOD1, ENDOG, ENGASE, ENO1, ENO2, ENO3, ENOPH1, ENOSF1, ENOX2, ENPP2, ENPP3,
ENPP4, ENPP5, ENSA, ENTPD1, ENTPD2, ENTPD3, ENTPD4, ENTPD5, ENTR1, ENTREP1, ENTREP3, ENY2, EOLA1, EOMES, EP300, EP400, EPAS1, EPB41, EPB41L1, EPB41L2, EPB41L3, EPB41L4A, EPB41L5, EPB42, EPC2,
EPDR1, EPG5, EPHA2, EPHA3, EPHA4, EPHA5, EPHA6, EPHA7, EPHA8, EPHB1, EPHB2, EPHB3, EPHB4, EPHB6, EPHX1, EPHX2, EPHX4, EPM2A, EPM2AIP1, EPN1, EPN2, EPN3, EPPK1, EPRS1, EPS15,
EPS15L1, EPS8, EPS8L2, ERAL1, ERAP1, ERBB2, ERBB3, ERBB4, ERBIN, ERC1, ERC2, ERCC1, ERCC2, ERCC3, ERCC4, ERCC5, ERCC6, ERF, ERG28, ERGIC1, ERGIC2, ERGIC3, ERH, ERI1, ERI3,
ERICH1, ERLEC1, ERLIN1, ERLIN2, ERMARD, ERMN, ERMP1, ERN2, ERO1A, ERO1B, ERP27, ERP29, ERP44, ERV3-1, ESAM, ESCO1, ESCO2, ESD, ESF1, ESPN, ESR2, ESRP2, ESRRA, ESRRB, ESRRG,
ESS2, ESX1, ESYT1, ESYT2, ESYT3, ETF1, ETFA, ETFB, ETFDH, ETFRF1, ETHE1, ETNK1, ETNPPL, ETS2, ETV3, ETV5, ETV7, EVA1A, EVA1C, EVC2, EVI2A, EVI5L, EVL, EVPL, EWSR1,
EXD2, EXOC1, EXOC2, EXOC3, EXOC3L2, EXOC3L4, EXOC4, EXOC5, EXOC6, EXOC6B, EXOC7, EXOC8, EXOG, EXOSC1, EXOSC10, EXOSC2, EXOSC3, EXOSC4, EXOSC5, EXOSC6, EXOSC7, EXOSC8, EXOSC9, EXTL3, EYS,
EZH1, EZH2, EZR, F10, F11, F11R, F13A1, F2, F3, F5, F7, F8A1, F8A2, F8A3, F9, FA2H, FAABTP, FAAH, FAAH2, FAAP20, FABP1, FABP3, FABP4, FABP5, FABP7,
FADD, FADS1, FADS2, FAF1, FAF2, FAH, FAHD1, FAHD2A, FAHD2B, FAIM, FAIM2, FAM107A, FAM107B, FAM111B, FAM114A1, FAM114A2, FAM117A, FAM120A, FAM120A2P, FAM120B, FAM120C, FAM124A, FAM133A, FAM133B, FAM135A,
FAM135B, FAM138C, FAM13B, FAM149A, FAM151A, FAM151B, FAM153A, FAM153B, FAM153CP, FAM156A, FAM161A, FAM162A, FAM162B, FAM168A, FAM169A, FAM171A1, FAM171A2, FAM171B, FAM174A, FAM174C, FAM177A1, FAM184A, FAM184B, FAM185A, FAM186A,
FAM186B, FAM193A, FAM193B, FAM20A, FAM20B, FAM217B, FAM219A, FAM21D, FAM221A, FAM222A, FAM222B, FAM228B, FAM229B, FAM234A, FAM234B, FAM241B, FAM32A, FAM3A, FAM3C, FAM3D, FAM50A, FAM50B, FAM53B, FAM53C, FAM76A,
FAM76B, FAM81B, FAM86B1, FAM89A, FAM89B, FAM8A1, FAM91A1, FAN1, FANCB, FANCD2, FANCG, FANCI, FANCL, FANCM, FANK1, FAP, FARP1, FARP2, FARS2, FARSA, FARSB, FAS, FASLG, FASN, FASTK,
FASTKD2, FASTKD4, FASTKD5, FAT1, FAT3, FAT4, FAU, FBH1, FBL, FBLN1, FBLN5, FBLN7, FBN1, FBP1, FBP2, FBRS, FBXL12, FBXL14, FBXL15, FBXL16, FBXL17, FBXL18, FBXL2, FBXL20, FBXL3,
FBXL5, FBXL7, FBXL8, FBXO11, FBXO16, FBXO2, FBXO21, FBXO22, FBXO28, FBXO3, FBXO30, FBXO34, FBXO38, FBXO39, FBXO4, FBXO41, FBXO42, FBXO44, FBXO45, FBXO48, FBXO6, FBXO7, FBXO8, FBXO9, FBXW11,
FBXW2, FBXW4, FBXW7, FBXW8, FBXW9, FCER1G, FCF1, FCGBP, FCGR1A, FCGR1BP, FCGRT, FCHO2, FCHSD1, FCHSD2, FCRL4, FCRL5, FCSK, FDFT1, FDPS, FDX1, FDXR, FECH, FEM1B, FEM1C, FEN1,
FER, FER1L6, FERD3L, FERMT1, FERMT2, FERMT3, FERRY3, FEZ1, FEZ2, FGA, FGB, FGD1, FGD4, FGF1, FGF12, FGF13, FGF14, FGF2, FGF21, FGF3, FGFR1, FGFR1OP2, FGFR2, FGFR3, FGFR4,
FGG, FGGY, FGL2, FGR, FH, FHAD1, FHIP1B, FHIP2A, FHIT, FHL1, FHL2, FHL3, FHOD3, FIBCD1, FIBIN, FIBP, FIG4, FIGNL1, FIP1L1, FIS1, FITM2, FIZ1, FKBP10, FKBP15, FKBP1A,
FKBP1B, FKBP1C, FKBP2, FKBP3, FKBP4, FKBP5, FKBP8, FKBP9, FLACC1, FLAD1, FLCN, FLG, FLG2, FLII, FLJ22184, FLNA, FLNB, FLNC, FLOT1, FLOT2, FLRT2, FLT1, FLT3, FLT4, FLVCR2,
FLYWCH1, FLYWCH2, FMC1, FMN1, FMN2, FMNL1, FMNL2, FMNL3, FMOD, FMR1, FN1, FN3K, FN3KRP, FNBP1, FNBP1L, FNBP4, FNDC1, FNDC3A, FNIP1, FNTA, FOCAD, FOLH1, FOLR1, FOLR2, FOLR3,
FOS, FOSB, FOSL1, FOXA3, FOXC1, FOXF2, FOXH1, FOXJ1, FOXJ2, FOXJ3, FOXK1, FOXK2, FOXN3, FOXO1, FOXO3, FOXO4, FOXP1, FOXR1, FOXRED1, FOXRED2, FPGS, FPR3, FRA10AC1, FRG1, FRG1BP,
FRK, FRMD3, FRMD4A, FRMD5, FRMD8, FRMPD1, FRMPD2, FRMPD4, FRY, FRYL, FRZB, FSCB, FSCN1, FSCN2, FSD1, FSD1L, FSD2, FSIP1, FSIP2, FSTL1, FSTL4, FSTL5, FTH1, FTL, FTO,
FTSJ1, FTSJ3, FUBP1, FUBP3, FUCA1, FUCA2, FUNDC1, FUNDC2, FURIN, FUS, FUT3, FUT5, FUT6, FUT7, FUT8, FUT9, FUZ, FXN, FXR1, FXR2, FXYD1, FXYD3, FXYD5, FXYD6, FYB1,
FYCO1, FYN, FYRD1, FYTTD1, FZD5, FZD7, G0S2, G3BP1, G3BP2, G6PC3, G6PD, GAA, GAB1, GAB2, GAB3, GAB4, GABARAP, GABARAPL2, GABARAPL3, GABBR1, GABBR2, GABPA, GABPB2, GABRA1, GABRA2,
GABRA3, GABRB1, GABRB2, GABRB3, GABRG2, GABRR1, GABRR2, GAD1, GAD2, GADD45A, GADD45B, GADD45GIP1, GAK, GAL, GALC, GALE, GALK1, GALK2, GALM, GALNS, GALNT1, GALNT10, GALNT11, GALNT14, GALNT16,
GALNT2, GALNT7, GALNTL5, GALNTL6, GALP, GALT, GAMT, GANAB, GANC, GAP43, GAPDH, GAPDHS, GAPVD1, GAR1, GAREM1, GAREM2, GARIN1B, GARIN5B, GARNL3, GARRE1, GARS1, GART, GAS1, GAS2, GAS2L1,
GAS6, GAS7, GATA2, GATAD1, GATAD2A, GATAD2B, GATB, GATD1, GATD3, GATM, GBA1, GBA2, GBE1, GBF1, GBP1, GBP2, GBP3, GBP4, GBP6, GBP7, GC, GCA, GCAT, GCC1, GCC2,
GCDH, GCFC2, GCG, GCH1, GCHFR, GCLC, GCLM, GCN1, GCOM1, GCSH, GDAP1, GDAP1L1, GDAP2, GDE1, GDF10, GDF11, GDI1, GDI2, GDPD1, GDPD2, GDPD5, GDPGP1, GEM, GEMIN2, GEMIN4,
GEMIN5, GET1, GET3, GET4, GFAP, GFER, GFM1, GFM2, GFOD1, GFOD2, GFPT1, GFPT2, GFRA1, GFRA2, GFUS, GGA1, GGA2, GGA3, GGACT, GGCT, GGCX, GGH, GGNBP2, GGPS1, GGT1,
GGT2P, GGT5, GGT7, GGTLC2, GGTLC3, GH2, GHDC, GHITM, GID8, GIGYF1, GIGYF2, GIMAP1, GIMAP4, GIMAP6, GIMAP7, GIN1, GINM1, GINS2, GIPC1, GIPC2, GIPC3, GIT1, GIT2, GJA1, GJA10,
GJA8, GJB1, GJD2, GK, GK2, GKAP1, GLA, GLB1, GLB1L, GLB1L2, GLCCI1, GLCE, GLDC, GLDN, GLE1, GLG1, GLI1, GLI3, GLIPR2, GLMN, GLMP, GLO1, GLOD4, GLOD5, GLP1R,
GLRA1, GLRA2, GLRA3, GLRB, GLRX, GLRX2, GLRX3, GLRX5, GLS, GLS2, GLT1D1, GLT8D1, GLTP, GLUD1, GLUD2, GLUL, GLYR1, GM2A, GMDS, GMEB1, GMEB2, GMFB, GMFG, GMIP, GMPPA,
GMPPB, GMPR, GMPR2, GMPS, GNA11, GNA12, GNA13, GNA14, GNA15, GNAI1, GNAI2, GNAI3, GNAL, GNAO1, GNAQ, GNAS, GNAT1, GNAT2, GNAT3, GNAZ, GNB1, GNB1L, GNB2, GNB3, GNB4,
GNB5, GNE, GNG10, GNG11, GNG12, GNG13, GNG2, GNG3, GNG4, GNG5, GNG5B, GNG7, GNGT1, GNGT2, GNL1, GNL2, GNL3, GNL3L, GNPAT, GNPDA1, GNPDA2, GNPNAT1, GNPTAB, GNPTG, GNS,
GOLGA1, GOLGA2, GOLGA3, GOLGA4, GOLGA5, GOLGA6L10, GOLGA6L3P, GOLGA6L9, GOLGA7, GOLGA7B, GOLGA8A, GOLGA8B, GOLGA8F, GOLGA8G, GOLGA8J, GOLGA8K, GOLGA8M, GOLGA8N, GOLGA8O, GOLGA8Q, GOLGA8R, GOLGB1, GOLIM4, GOLM1, GOLM2,
GOLPH3, GOLPH3L, GON4L, GON7, GOPC, GORASP1, GORASP2, GOSR1, GOSR2, GOT1, GOT2, GP1BB, GPAA1, GPALPP1, GPAT3, GPAT4, GPATCH11, GPATCH4, GPATCH8, GPBP1, GPBP1L1, GPC1, GPC5, GPC6, GPCPD1,
GPD1, GPD1L, GPD2, GPHN, GPHRA, GPHRB, GPI, GPKOW, GPM6A, GPM6B, GPN1, GPN2, GPN3, GPNMB, GPR107, GPR108, GPR137B, GPR143, GPR153, GPR155, GPR158, GPR171, GPR179, GPR180, GPR27,
GPR37, GPR50, GPRASP1, GPRASP2, GPRASP3, GPRC5B, GPRC5C, GPRIN1, GPRIN3, GPS1, GPSM1, GPSM2, GPT, GPT2, GPX1, GPX3, GPX4, GPX7, GRAMD1B, GRAMD1C, GRAMD2A, GRAMD2B, GRAMD4, GRB10, GRB2,
GRB7, GRHPR, GRIA1, GRIA2, GRIA3, GRIA4, GRID1, GRID2, GRID2IP, GRIK1, GRIK2, GRIK3, GRIN2D, GRINA, GRIP1, GRIPAP1, GRK1, GRK2, GRK3, GRK5, GRK6, GRK7, GRM1, GRM2, GRM3,
GRM4, GRM5, GRM6, GRM7, GRM8, GRN, GRPEL1, GRPEL2, GRSF1, GRTP1, GRWD1, GSDMB, GSDMD, GSDME, GSE1, GSK3A, GSK3B, GSKIP, GSN, GSPT1, GSPT2, GSR, GSS, GSTA4, GSTCD,
GSTK1, GSTM1, GSTM2, GSTM3, GSTM4, GSTM5, GSTO1, GSTP1, GSTT1, GSTT2, GSTT2B, GSTZ1, GTF2A1, GTF2A1L, GTF2A2, GTF2B, GTF2E1, GTF2E2, GTF2F1, GTF2F2, GTF2H1, GTF2H3, GTF2H4, GTF2H5, GTF2I,
GTF2IRD1, GTF2IRD2, GTF2IRD2B, GTF3C1, GTF3C2, GTF3C3, GTF3C4, GTF3C5, GTPBP1, GTPBP10, GTPBP3, GTPBP4, GTPBP6, GTPBP8, GTSF1L, GUCA1A, GUCA1B, GUCA2A, GUCY1A1, GUCY1A2, GUCY1B1, GUCY2C, GUCY2D, GUCY2F, GUF1,
GUK1, GULP1, GUSB, GXYLT1, GYG1, GYG2, GYPC, GYS1, GYS2, H1-0, H1-1, H1-10, H1-2, H1-3, H1-4, H1-5, H1-6, H1-8, H2AC1, H2AC11, H2AC12, H2AC13, H2AC14, H2AC15, H2AC16,
H2AC17, H2AC18, H2AC19, H2AC20, H2AC21, H2AC25, H2AC4, H2AC6, H2AC7, H2AC8, H2AX, H2AZ1, H2AZ2, H2BC1, H2BC10, H2BC11, H2BC12, H2BC13, H2BC14, H2BC15, H2BC17, H2BC18, H2BC21, H2BC26, H2BC3,
H2BC4, H2BC5, H2BC6, H2BC7, H2BC8, H2BC9, H2BW2, H3-3A, H3-3B, H3-4, H3-5, H3BLX2, H3BQZ7, H3C1, H3C10, H3C11, H3C12, H3C13, H3C14, H3C15, H3C2, H3C3, H3C4, H3C6, H4C1,
H4C11, H4C12, H4C13, H4C14, H4C15, H4C16, H4C2, H4C3, H4C4, H4C5, H4C6, H4C8, H4C9, H6PD, H7C1X1, HAAO, HABP2, HABP4, HACD2, HACD3, HACE1, HACL1, HACL2, HADH, HADHA,
HADHB, HAGH, HAGHL, HAMP, HAND2, HAPLN1, HAPLN2, HARS1, HARS2, HAS1, HAS2, HAT1, HAUS6, HAVCR2, HAX1, HBA1, HBA2, HBB, HBD, HBE1, HBG1, HBG2, HBS1L, HBZ, HCCS,
HCFC1, HCFC1R1, HCFC2, HCK, HCLS1, HCN1, HCN2, HCN3, HCN4, HDAC1, HDAC11, HDAC2, HDAC3, HDAC4, HDAC5, HDAC6, HDAC7, HDAC8, HDDC2, HDDC3, HDGF, HDGFL1, HDGFL2, HDGFL3, HDHD2,
HDHD3, HDHD5, HDLBP, HEATR1, HEATR3, HEATR4, HEATR5A, HEATR5B, HEATR6, HEBP1, HEBP2, HECA, HECTD1, HECTD2, HECTD3, HECTD4, HECW1, HECW2, HEG1, HELQ, HELZ, HEMGN, HEMK2, HEPACAM, HEPH,
HERC1, HERC2, HERC3, HERC4, HERC5, HERC6, HERPUD1, HES1, HES7, HEXA, HEXB, HEXIM1, HEXIM2, HEY1, HEY2, HFE, HGD, HGF, HGH1, HGS, HGSNAT, HHAT, HHATL, HHIP, HIBADH,
HIBCH, HID1, HIF1A, HIF1AN, HIF3A, HIGD1A, HIGD1C, HIGD2A, HIKESHI, HILPDA, HINT1, HINT2, HINT3, HIP1, HIP1R, HIPK1, HIPK2, HIRIP3, HIVEP1, HIVEP2, HIVEP3, HK1, HK2, HK3, HKDC1,
HLA-A, HLA-B, HLA-C, HLA-DMA, HLA-DMB, HLA-DPA1, HLA-DPB1, HLA-DQA1, HLA-DQA2, HLA-DQB1, HLA-DRA, HLA-DRB1, HLA-DRB5, HLA-E, HLA-F, HLA-G, HLCS, HLF, HLTF, HM13, HMBOX1, HMCES, HMCN1, HMG20A, HMGA1,
HMGB1, HMGB2, HMGB3, HMGCL, HMGCLL1, HMGCS1, HMGCS2, HMGN1, HMGN2, HMGN3, HMGN4, HMGN5, HMGXB4, HMMR, HMOX1, HMOX2, HMX1, HMX3, HNF1B, HNMT, HNRNPA0, HNRNPA1, HNRNPA1L2, HNRNPA2B1, HNRNPA3,
HNRNPAB, HNRNPC, HNRNPCL1, HNRNPD, HNRNPDL, HNRNPF, HNRNPH1, HNRNPH2, HNRNPH3, HNRNPK, HNRNPL, HNRNPLL, HNRNPM, HNRNPR, HNRNPU, HNRNPUL1, HNRNPUL2, HOGA1, HOMER1, HOMER3, HOOK1, HOOK2, HOOK3, HOPX, HORMAD1,
HOXB-AS3, HOXB13, HOXB3, HOXC11, HOXC13, HOXD9, HP1BP3, HPCA, HPCAL1, HPCAL4, HPF1, HPN, HPRT1, HPS3, HPS6, HPX, HR, HRAS, HRG, HRH1, HRNR, HS1BP3, HS2ST1, HS3ST2, HS3ST6,
HS6ST1, HS6ST2, HSBP1, HSBP1L1, HSCB, HSD17B1, HSD17B10, HSD17B11, HSD17B12, HSD17B14, HSD17B2, HSD17B4, HSD17B7, HSD17B8, HSDL1, HSDL2, HSF1, HSF2, HSF4, HSFY1, HSFY2, HSP90AA1, HSP90AB1, HSP90B1, HSPA12A,
HSPA12B, HSPA13, HSPA14, HSPA1A, HSPA1B, HSPA1L, HSPA2, HSPA4, HSPA4L, HSPA5, HSPA6, HSPA8, HSPA9, HSPB1, HSPB6, HSPB8, HSPBP1, HSPD1, HSPE1, HSPG2, HSPH1, HTATSF1, HTR6, HTRA1, HTRA2,
HTRA3, HTT, HUWE1, HVCN1, HYAL2, HYCC1, HYCC2, HYDIN, HYI, HYOU1, HYPK, I3L2F9, IAH1, IARS1, IARS2, IBA57, IBSP, IBTK, ICA1L, ICAM1, ICAM2, ICAM3, ICAM5, ICE1, ICMT,
ID1, ID2, ID3, ID4, IDE, IDH1, IDH2, IDH3A, IDH3B, IDH3G, IDI1, IDI2, IDNK, IDS, IER2, IER3, IER3IP1, IER5, IFFO1, IFFO2, IFI16, IFI27, IFI27L1, IFI30, IFI35,
IFI6, IFIT1, IFIT1B, IFIT2, IFIT3, IFIT5, IFITM1, IFITM2, IFITM3, IFNAR2, IFNB1, IFNG, IFNGR1, IFNGR2, IFNK, IFRD1, IFT122, IFT140, IFT172, IFT22, IFT25, IFT27, IFT38, IFT43, IFT46,
IFT52, IFT56, IFT57, IFT70A, IFT70B, IFT74, IFT80, IFT81, IFT88, IGBP1, IGF1R, IGF2, IGF2BP1, IGF2BP2, IGF2BP3, IGF2R, IGFBP2, IGFBP3, IGFBP4, IGFBP5, IGFBP6, IGFBP7, IGFLR1, IGHMBP2, IGHV3OR16-10,
IGLON5, IGSF10, IGSF11, IGSF21, IGSF3, IGSF5, IGSF8, IGSF9, IGSF9B, IK, IKBIP, IKBKB, IKBKE, IKBKG, IKZF1, IL16, IL17D, IL17RA, IL17RE, IL18BP, IL1R1, IL1RAP, IL21R, IL22RA2, IL23R,
IL32, IL34, IL36R, IL36RN, IL4I1, IL5RA, IL6, IL6ST, ILDR1, ILDR2, ILF2, ILF3, ILK, ILKAP, ILRUN, IMMP2L, IMMT, IMP3, IMP4, IMPA1, IMPA2, IMPACT, IMPDH1, IMPDH2, IMPG1,
IMPG2, INA, INF2, ING1, ING3, ING5, INHBA, INKA2, INO80, INO80B, INO80C, INO80D, INO80E, INPP1, INPP4A, INPP4B, INPP5A, INPP5B, INPP5D, INPP5E, INPP5F, INPP5J, INPP5K, INPPL1, INSIG1,
INSL3, INSM2, INSR, INTS1, INTS10, INTS11, INTS12, INTS13, INTS14, INTS15, INTS2, INTS3, INTS4, INTS5, INTS7, INTS8, INTS9, INTU, IP6K1, IPO11, IPO13, IPO5, IPO7, IPO8, IPO9,
IQCB1, IQCC, IQCE, IQCJ, IQCK, IQGAP1, IQGAP2, IQGAP3, IQSEC1, IQSEC2, IQSEC3, IRAG2, IRAK1, IRAK4, IREB2, IRF2, IRF2BP1, IRF2BP2, IRF2BPL, IRF3, IRF6, IRF7, IRF9, IRGQ, IRS1,
IRS2, IRX2, IRX3, ISCA1, ISCA2, ISCU, ISG15, ISG20L2, ISL1, ISL2, ISLR, ISOC1, ISOC2, IST1, ISY1, ISYNA1, ITCH, ITFG1, ITGA1, ITGA11, ITGA2, ITGA2B, ITGA3, ITGA4, ITGA5,
ITGA6, ITGA7, ITGA8, ITGA9, ITGAD, ITGAE, ITGAL, ITGAM, ITGAV, ITGAX, ITGB1, ITGB1BP1, ITGB2, ITGB4, ITGB5, ITGB6, ITGB7, ITGB8, ITIH1, ITIH2, ITIH3, ITIH5, ITIH6, ITM2A, ITM2B,
ITM2C, ITPA, ITPK1, ITPKB, ITPR1, ITPR2, ITPR3, ITPRID1, ITPRID2, ITPRIP, ITPRIPL2, ITSN1, ITSN2, IVD, IVNS1ABP, IWS1, JADE1, JADE2, JAG1, JAG2, JAGN1, JAK1, JAK2, JAK3, JAKMIP1,
JAKMIP2, JAKMIP3, JAM2, JAM3, JCAD, JCHAIN, JMJD6, JMJD7, JMY, JOSD1, JOSD2, JPH1, JPT1, JPT2, JRKL, JSRP1, JTB, JUN, JUNB, JUND, JUP, KALRN, KANK1, KANK2, KANSL1L,
KANSL2, KANSL3, KARS1, KAT14, KAT2A, KAT2B, KAT6A, KAT6B, KAT7, KAT8, KATNAL1, KATNB1, KATNIP, KAZN, KBTBD11, KBTBD2, KBTBD3, KBTBD4, KBTBD6, KBTBD7, KCMF1, KCNA1, KCNA10, KCNA2, KCNA3,
KCNA5, KCNA6, KCNAB2, KCNB1, KCNB2, KCNC1, KCNC2, KCND1, KCND2, KCND3, KCNG2, KCNG4, KCNH2, KCNH3, KCNH4, KCNH5, KCNH6, KCNH7, KCNIP2, KCNIP4, KCNJ10, KCNJ12, KCNJ13, KCNJ14, KCNJ2,
KCNJ4, KCNJ5, KCNK1, KCNK10, KCNK15, KCNK2, KCNK9, KCNMA1, KCNN2, KCNN4, KCNQ2, KCNS1, KCNT2, KCNV2, KCTD1, KCTD10, KCTD12, KCTD13, KCTD15, KCTD16, KCTD18, KCTD2, KCTD21, KCTD3, KCTD5,
KCTD6, KCTD7, KCTD8, KDELR1, KDELR2, KDM1A, KDM1B, KDM2A, KDM3A, KDM3B, KDM4A, KDM4B, KDM4C, KDM5A, KDM5B, KDM5C, KDM5D, KDM6A, KDM8, KDR, KDSR, KEAP1, KGD4, KHDC4, KHDRBS1,
KHDRBS2, KHDRBS3, KHK, KHSRP, KIAA0232, KIAA0319L, KIAA0513, KIAA0586, KIAA0825, KIAA0930, KIAA1143, KIAA1191, KIAA1217, KIAA1328, KIAA1549, KIAA1586, KIAA1614, KIAA1671, KIAA1755, KIAA1958, KIAA2013, KICS2, KIDINS220, KIF13A, KIF13B,
KIF14, KIF15, KIF16B, KIF17, KIF18A, KIF18B, KIF1A, KIF1B, KIF1C, KIF20B, KIF21A, KIF21B, KIF22, KIF23, KIF27, KIF2A, KIF2B, KIF3A, KIF3B, KIF3C, KIF4B, KIF5A, KIF5B, KIF5C, KIF6,
KIF7, KIF9, KIFAP3, KIFBP, KIFC3, KIN, KIR2DL2, KIR3DL1, KIR3DL2, KIRREL1, KIRREL2, KIRREL3, KIT, KLB, KLC1, KLC2, KLC3, KLC4, KLF10, KLF12, KLF14, KLF16, KLF2, KLF4, KLF6,
KLF8, KLF9, KLHDC10, KLHDC2, KLHDC3, KLHDC4, KLHDC8B, KLHL11, KLHL14, KLHL17, KLHL18, KLHL2, KLHL22, KLHL23, KLHL24, KLHL26, KLHL29, KLHL3, KLHL32, KLHL36, KLHL38, KLHL41, KLHL42, KLHL5, KLHL9,
KLK1, KLK6, KLK9, KLKB1, KLRG2, KM-PA-2, KMT2A, KMT2C, KMT2D, KMT2E, KMT5B, KMT5C, KNG1, KNL1, KPLCE, KPNA1, KPNA2, KPNA3, KPNA4, KPNA5, KPNA6, KPNB1, KPRP, KPTN, KRABD5,
KRAS, KREMEN1, KRI1, KRIT1, KRR1, KRT1, KRT10, KRT12, KRT13, KRT14, KRT15, KRT16, KRT17, KRT18, KRT19, KRT2, KRT20, KRT222, KRT23, KRT24, KRT25, KRT26, KRT27, KRT28, KRT3,
KRT31, KRT32, KRT33A, KRT33B, KRT34, KRT35, KRT36, KRT37, KRT38, KRT39, KRT4, KRT40, KRT5, KRT6A, KRT6B, KRT6C, KRT7, KRT71, KRT72, KRT73, KRT74, KRT75, KRT76, KRT77, KRT78,
KRT79, KRT8, KRT80, KRT81, KRT82, KRT83, KRT84, KRT85, KRT86, KRT8P11, KRT9, KRTAP15-1, KRTAP3-2, KRTAP4-2, KRTCAP2, KSR1, KTN1, KXD1, KYAT1, KYAT3, L1CAM, L2HGDH, L3HYPDH, L3MBTL2, LACRT,
LACTB, LACTB2, LAGE3, LAMA1, LAMA2, LAMA3, LAMA4, LAMA5, LAMB1, LAMB2, LAMB4, LAMC1, LAMC2, LAMC3, LAMP1, LAMP2, LAMP5, LAMTOR1, LAMTOR2, LAMTOR3, LAMTOR4, LAMTOR5, LANCL1, LANCL2, LANCL3,
LAP3, LAPTM4A, LAPTM4B, LAPTM5, LARP1, LARP1B, LARP4, LARP4B, LARP6, LARP7, LARS1, LARS2, LAS1L, LASP1, LAT2, LBH, LBP, LBR, LBX2, LCA5, LCK, LCLAT1, LCMT1, LCN1, LCN2,
LCN8, LCP1, LCT, LDAH, LDB1, LDB2, LDB3, LDHA, LDHAL6A, LDHAL6B, LDHB, LDHC, LDHD, LDLRAP1, LDOC1, LEFTY1, LEMD2, LEMD3, LENG1, LENG8, LENG9, LEO1, LEPR, LEPROT, LEPROTL1,
LETM1, LETM2, LETMD1, LGALS1, LGALS3, LGALS3BP, LGALS4, LGALS8, LGALS9, LGALS9B, LGALS9C, LGALSL, LGI1, LGI4, LGMN, LGR4, LHFPL2, LHFPL4, LHFPL6, LHPP, LHX2, LHX3, LHX4, LHX8, LHX9,
LIAS, LIF, LIG1, LIG3, LIG4, LILRA2, LILRA4, LILRB1, LILRB2, LIMA1, LIMCH1, LIME1, LIMK1, LIMK2, LIMS1, LIMS2, LIMS4, LIN28B, LIN54, LIN7A, LIN7B, LIN7C, LIN9, LINC02089, LINGO1,
LIPA, LIPE, LIPG, LIPI, LIPJ, LIPM, LIPT2, LITAF, LIX1L, LLGL1, LLGL2, LMAN1, LMAN1L, LMAN2, LMAN2L, LMBR1L, LMBRD1, LMBRD2, LMCD1, LMF1, LMF2, LMNA, LMNB1, LMNB2, LMNTD1,
LMNTD2, LMO1, LMO2, LMO3, LMO4, LMO7, LMOD1, LMOD2, LMOD3, LMTK1, LMTK2, LMTK3, LMX1B, LNP1, LNPEP, LNPK, LOC100134091, LOC100653515, LOC100996643, LOC101060037, LOC101060101, LOC101060440, LOC728763, LOC81691, LONP1,
LONP2, LONRF1, LONRF2, LOXHD1, LOXL1, LPAR1, LPCAT1, LPCAT2, LPCAT3, LPCAT4, LPGAT1, LPIN1, LPIN2, LPL, LPP, LRATD2, LRBA, LRCH1, LRCH2, LRCH3, LRCH4, LRFN1, LRG1, LRGUK, LRIF1,
LRIG1, LRIT1, LRIT2, LRIT3, LRP1, LRP10, LRP11, LRP1B, LRP2, LRP4, LRP5, LRP6, LRP8, LRPAP1, LRPPRC, LRR1, LRRC1, LRRC14, LRRC14B, LRRC17, LRRC20, LRRC30, LRRC39, LRRC3C, LRRC4,
LRRC40, LRRC41, LRRC47, LRRC4B, LRRC4C, LRRC57, LRRC58, LRRC59, LRRC61, LRRC7, LRRC71, LRRC75A, LRRC8A, LRRC8B, LRRC8D, LRRCC1, LRRFIP1, LRRFIP2, LRRIQ1, LRRIQ3, LRRK2, LRSAM1, LRWD1, LSAMP, LSG1,
LSM1, LSM12, LSM14B, LSM2, LSM3, LSM4, LSM5, LSM6, LSM7, LSMEM2, LSP1, LSR, LSS, LTA4H, LTAP1, LTBP2, LTBP3, LTBR, LTF, LTN1, LUC7L, LUC7L2, LUC7L3, LUM, LUZP1,
LUZP2, LXN, LY6G5B, LY6H, LYAR, LYL1, LYNX1, LYPLA1, LYPLA2, LYPLAL1, LYRM1, LYRM4, LYRM7, LYRM9, LYSMD1, LYSMD2, LYSMD4, LYST, LYZ, LYZL6, LZIC, LZTFL1, LZTR1, LZTS2, LZTS3,
M6PR, MAB21L1, MAB21L2, MAB21L4, MACF1, MACIR, MACO1, MACROD1, MACROD2, MACROH2A1, MACROH2A2, MAD1L1, MAD2L1, MADD, MAEA, MAF, MAF1, MAFB, MAFF, MAFG, MAFK, MAG, MAGED1, MAGED2, MAGEF1,
MAGEH1, MAGI1, MAGI2, MAGI3, MAGOH, MAGOHB, MAGT1, MAIP1, MAK, MAL, MALSU1, MALT1, MAN1A1, MAN1A2, MAN1B1, MAN1C1, MAN2A1, MAN2A2, MAN2B1, MAN2B2, MAN2C1, MANBA, MANBAL, MANF, MAOA,
MAOB, MAP10, MAP1A, MAP1B, MAP1LC3A, MAP1LC3B, MAP1LC3B2, MAP1LC3C, MAP1S, MAP2, MAP2K1, MAP2K2, MAP2K3, MAP2K4, MAP2K5, MAP2K6, MAP2K7, MAP3K10, MAP3K11, MAP3K12, MAP3K2, MAP3K20, MAP3K21, MAP3K3, MAP3K4,
MAP3K5, MAP3K7, MAP3K9, MAP4, MAP4K2, MAP4K3, MAP4K4, MAP4K5, MAP6, MAP6D1, MAP7, MAP7D1, MAP7D2, MAP7D3, MAP9, MAPDA, MAPK1, MAPK10, MAPK11, MAPK12, MAPK13, MAPK14, MAPK15, MAPK1IP1L, MAPK3,
MAPK4, MAPK6, MAPK7, MAPK8, MAPK8IP1, MAPK8IP2, MAPK8IP3, MAPK9, MAPKAP1, MAPKAPK2, MAPKAPK3, MAPKBP1, MAPRE1, MAPRE2, MAPRE3, MAPT, MARCHF1, MARCHF3, MARCHF4, MARCHF5, MARCHF6, MARCHF7, MARCHF8, MARCKS, MARCKSL1,
MARF1, MARK1, MARK2, MARK3, MARK4, MARS1, MARVELD3, MASP1, MAST1, MAST2, MAST3, MAST4, MASTL, MAT1A, MAT2A, MAT2B, MATN2, MATR3, MAU2, MAVS, MAX, MAZ, MB, MBD1, MBD2,
MBD3, MBD4, MBIP, MBL2, MBLAC2, MBNL1, MBNL2, MBOAT1, MBOAT2, MBOAT7, MBP, MBTPS1, MC4R, MCAM, MCAT, MCC, MCCC1, MCCC2, MCCD1, MCEE, MCF2, MCF2L, MCF2L2, MCFD2, MCL1,
MCM2, MCM3, MCM3AP, MCM4, MCM5, MCM7, MCM8, MCMBP, MCOLN1, MCRIP1, MCRIP2, MCRS1, MCTP1, MCTS1, MCU, MCUB, MCUR1, MDC1, MDGA1, MDGA2, MDH1, MDH1B, MDH2, MDK, MDN1,
MDP1, ME1, ME2, ME3, MEA1, MEAF6, MEAK7, MECP2, MECR, MED1, MED10, MED12, MED12L, MED13, MED14, MED15, MED16, MED17, MED20, MED23, MED24, MED28, MED29, MED30, MED31,
MED4, MED7, MEF2A, MEF2B, MEF2C, MEF2D, MEGF10, MEGF9, MEIS1, MEIS2, MEIS3, MELK, MELTF, MEN1, MEPCE, MERTK, MESD, MEST, MET, METAP1, METAP2, METRN, METTL1, METTL13, METTL14,
METTL15, METTL16, METTL17, METTL18, METTL21A, METTL25B, METTL26, METTL2B, METTL3, METTL5, METTL9, MEX3C, MFAP1, MFAP2, MFAP3, MFAP3L, MFAP4, MFAP5, MFF, MFGE8, MFN1, MFN2, MFRP, MFSD1, MFSD2A,
MGA, MGARP, MGAT1, MGAT2, MGAT3, MGAT4B, MGAT5B, MGLL, MGMT, MGP, MGRN1, MGST1, MGST2, MGST3, MIA2, MIA3, MIB1, MIB2, MICAL1, MICAL2, MICAL3, MICALL1, MICOS10, MICOS13, MICU1,
MICU2, MID1, MID1IP1, MID2, MIDEAS, MIDN, MIEF1, MIEF2, MIEN1, MIER1, MIF, MIF4GD, MIIP, MIMS1, MIMS2, MINDY1, MINDY2, MINDY3, MINK1, MINPP1, MIOS, MIPEP, MIPOL1, MIR9-1HG, MIS12,
MIS18BP1, MISO1, MISP, MITF, MIX23, MKI67, MKLN1, MKNK1, MKNK2, MKRN1, MKRN2, MKRN3, MKS1, MLANA, MLC1, MLEC, MLF1, MLF2, MLH1, MLKL, MLLT1, MLLT6, MLPH, MLST8, MLX
